ZNF217 (zinc finger protein 217)
Homo sapiens, ChEA3 tissue library, innate immunity

Content: genes co-expressed with the factor in samples of this tissue

Co-expressed genes (300):
HIPK1, XPO1, PUM2, TOPBP1, TASOR, WDR82, MBTD1, NSD1, SNRNP200, GTF2I, NPEPPS, TFCP2, TPR, AKAP11, SMARCA2, HP1BP3, SMC1A, SUDS3, KTN1, MLLT10, GSE1, SMARCC1, DCAF7, NR2C2, IREB2,
KDM3B, CREB1, EIF4B, CTCF, PABPC1, NNT, TCF20, ARHGAP19, RPRD2, CAPRIN1, DDX42, PEX1, ADNP, TAF1, SIN3A, ALMS1, RAD21, CKAP5, CHAMP1, CSNK2A1, CNOT6, PAK2, NSD2, MTREX, PDS5A,
MLEC, ANKRD17, BIVM-ERCC5, HNRNPU, ACTR2, QSER1, KIAA1143, HMG20A, TMEM245, CRYBG3, NAA40, IPO8, FBXW2, DCP2, PRKAR1A, SUPT16H, RNF38, FRYL, ACACA, ZBTB44, TOP2B, TMED8, SMC2, PARG, CDK19,
BAZ1B, SLC39A6, CFAP97, CASP8AP2, STAU2, PRKDC, ACLY, G3BP2, XPO7, DCAF17, PJA2, XPOT, CCP110, ITPRID2, CLPX, MED14, TSLIG3B, UBR3, POGZ, RPRD1A, EIF4G2, VIRMA, CAND1, POLR2B, ANKRD12,
ZNF106, CHD4, HOOK3, ATXN7L3B, FAM20B, TTBK2, RANBP6, SETD2, CAPN7, CLTC, SRPK2, LRP8, KLHDC10, PHF20L1, COPG2, HNRNPA1, KIF5B, CHD6, CELF2, SF3B1, PPM1L, PRR14L, RNF20, USP46, FBXO45,
CBX3, NF1, TMOD3, DDX17, ZKSCAN1, MBTPS1, CSDE1, KPNB1, MTMR4, HECTD4, SSRP1, ZMYM4, CREBZF, HNRNPR, RALGAPB, EIF4G3, USP13, ZC3H11A, PPP1R12A, ZFP90, NUCKS1, RMI1, ZNF292, C2CD5, PCMTD2,
HERC1, CMIP, SLC35E2B, ZNF609, THNSL1, PARP1, TAOK1, TNKS2, APC, PHF3, ZNF770, PTCH1, LARP1, UPF2, USP34, SEPTIN2, RSBN1, STARD7, TRRAP, CCNG2, SBF2, TCF12, CHD8, SMC5, DBT,
WDR41, ZHX1, SOCS7, ZMYM3, GSTCD, SLC25A23, INCENP, KMT2C, RANBP9, HMGB1, KDM3A, ANP32A, DLG1, DDHD2, CLASP2, PDS5B, MSH6, ZSCAN29, MOB1B, INTS3, ZNF148, SOS2, CBX5, BMPR1A, PDIK1L,
CBL, PANK1, USP1, HNRNPUL1, LIX1L, DNAJC21, UBE4B, EIF4EBP2, DHX9, CCDC47, AKAP9, ZNF740, PPP2R5E, ANKRD13A, SERINC3, WNK1, AHCYL2, FAM199X, TSHZ1, PCBP2, DPY19L4, CLASP1, LRRC58, SRSF1, ARFGEF1,
ODF2, PHF6, CUL4B, BRD10, MDC1, MYO9A, RPL7L1, DPYSL2, PKP4, UBE3A, BOD1L1, SLC25A36, CMTM4, ANP32E, R3HDM2, BICRAL, ARHGEF7, AARS1, EGLN3, RCOR3, UBXN7, UBXN2B, ANKIB1, GLRB, OBI1,
GPSM2, ZMYM2, ALKBH8, NKAIN2, GOLGA8B, ARID1A, CCDC14, SPAST, VCL, ZKSCAN8, CCNI, SNAPC3, ZNF772, PANK3, TM9SF3, ADD3, RAPGEF5, SPECC1L, ZNF12, DNM1L, SMARCAD1, GXYLT1, EPM2AIP1, IPO9, CANX,
PTPN11, RFC1, CEP97, ANKS1A, SACS, DROSHA, NSD3, UBN2, SNRNP48, HMGCR, HERC2, MAPK1, HLTF, PIKFYVE, MTCL2, AP1G1, AGGF1, PM20D2, TBL1XR1, DHX40, GOLGB1, APAF1, WDR44, ERC1, GOLGA8A
